Organism: Mus musculus
Source: Gene Ontology annotations
Aspect: molecular function
Evidence codes: IDA direct assay; IEA electronic annotation; ISO sequence orthology; ISS sequence or structural similarity

Genes annotated directly (10):
- Dnmt3a (DNA methyltransferase 3A): enables, ISO
- Kdm2a (lysine (K)-specific demethylase 2A): enables, IDA (occurs in fibroblast) PMID:20417597; ISS; ISO
- Cxxc1 (CXXC finger protein 1): enables, IEA; ISO
- Kmt2a (lysine (K)-specific methyltransferase 2A): enables, ISS; IEA; ISO
- Mbd1 (methyl-CpG binding domain protein 1): enables, ISS; ISO
- Mecp2 (methyl CpG binding protein 2): enables, ISO
- Kmt2b (lysine (K)-specific methyltransferase 2B): enables, ISS; ISO
- Kdm2b (lysine (K)-specific demethylase 2B): enables, ISS; IEA; ISO
- Tlr9 (toll-like receptor 9): enables, ISS; ISO; IEA
- Fbxl19 (F-box and leucine-rich repeat protein 19): enables, ISS; ISO

GO term: unmethylated CpG binding
Binding to uan nmethylated CpG motif. Unmethylated CpG dinucleotides are often associated with gene promoters.
Identifier: GO:0045322
Parent terms: is a sequence-specific DNA binding
